GTEx eQTL 2025
Organism: Homo sapiens
Source: Harmonizome
Significance values for all gene-SNP pairs testing likelihood that SNP affects gene expression

## chr2_241460103_C_G_b38
SNP on Chromosome 2 (Genotype Tissue Expression, rs7585107)
Genes: FARP2

## chr1_243306367_A_C_b38
SNP on Chromosome 1 (Genotype Tissue Expression, rs2490391)
Genes: SDCCAG8

## chr2_42128807_C_A_b38
SNP on Chromosome 2 (Genotype Tissue Expression, rs963406)
Genes: EML4

## chr1_31430787_T_C_b38
SNP on Chromosome 1 (Genotype Tissue Expression, rs7541464)
Genes: SERINC2

## chr3_15501266_C_T_b38
SNP on Chromosome 3 (Genotype Tissue Expression, rs9883674)
Genes: COLQ

## chr5_175472020_T_C_b38
SNP on Chromosome 5 (Genotype Tissue Expression, rs169135)
Genes: SFXN1

## chrX_13734776_G_T_b38
SNP on Chromosome X (Genotype Tissue Expression, rs2285635)
Genes: OFD1

## chr4_78428653_T_A_b38
SNP on Chromosome 4 (Genotype Tissue Expression, rs11737586)
Genes: FRAS1

## chr2_72209800_G_A_b38
SNP on Chromosome 2 (Genotype Tissue Expression, rs62147573)
Genes: CYP26B1

## chr4_7937281_T_A_b38
SNP on Chromosome 4 (Genotype Tissue Expression, rs62290601)
Genes: AFAP1

## chr12_40694036_C_G_b38
SNP on Chromosome 12 (Genotype Tissue Expression, rs7967298)
Genes: CNTN1

## chr6_45925294_C_T_b38
SNP on Chromosome 6 (Genotype Tissue Expression, rs6939554)
Genes: CLIC5

## chr7_6374056_T_C_b38
SNP on Chromosome 7 (Genotype Tissue Expression, rs2742122)
Genes: RNASE1

## chr3_41877500_T_C_b38
SNP on Chromosome 3 (Genotype Tissue Expression, rs9839213)
Genes: ULK4

## chr2_43918235_G_T_b38
SNP on Chromosome 2 (Genotype Tissue Expression, rs7568481)
Genes: LRPPRC

## chr2_230225228_T_C_b38
SNP on Chromosome 2 (Genotype Tissue Expression, rs10209615)
Genes: SP140

## chr11_535026_C_T_b38
SNP on Chromosome 11 (Genotype Tissue Expression, rs12576769)
Genes: HRAS

## chr19_49586151_G_A_b38
SNP on Chromosome 19 (Genotype Tissue Expression, rs118087022)
Genes: PRR12

## chr7_149880847_C_CTT_b38
SNP on Chromosome 7 (Genotype Tissue Expression, rs67069932)
Genes: ATP6V0E2

## chr12_53343677_C_T_b38
SNP on Chromosome 12 (Genotype Tissue Expression, rs10747668)
Genes: SP7

## chr5_50517577_T_C_b38
SNP on Chromosome 5 (Genotype Tissue Expression, rs56387400)
Genes: EMB

## chr9_38681796_T_C_b38
SNP on Chromosome 9 (Genotype Tissue Expression, rs34756986)
Genes: CNTNAP3

## chr2_54953828_G_A_b38
SNP on Chromosome 2 (Genotype Tissue Expression, rs4671998)
Genes: RTN4

## chr20_34551580_T_C_b38
SNP on Chromosome 20 (Genotype Tissue Expression, rs6088524)
Genes: PIGU

## chr13_75300385_GC_G_b38
SNP on Chromosome 13 (Genotype Tissue Expression, rs11332300)
Genes: TBC1D4

## chr19_21741650_C_T_b38
SNP on Chromosome 19 (Genotype Tissue Expression, rs4319878)
Genes: ZNF100

## chr14_35301600_G_C_b38
SNP on Chromosome 14 (Genotype Tissue Expression, rs72666607)
Genes: PSMA6

## chr2_232537797_C_T_b38
SNP on Chromosome 2 (Genotype Tissue Expression, rs13026409)
Genes: CHRNG

## chr17_4910284_C_T_b38
SNP on Chromosome 17 (Genotype Tissue Expression, rs112962352)
Genes: CHRNE, C17orf107

## chr4_87293688_T_C_b38
SNP on Chromosome 4 (Genotype Tissue Expression, rs10026092)
Genes: HSD17B13

